# RARA (retinoic acid receptor alpha)

Organism: Homo sapiens
Source: ChEA3 tissue library, breast
Content: genes co-expressed with the factor in samples of this tissue

Co-expressed genes (300):
CRIP2, WBP1, PLEKHH3, ZNF467, RAB40C, RUSF1, RAB11FIP3, CISH, ROGDI, AMDHD2, CACFD1, RNF31, PIGQ, ZNF213, PAK4, WDR24, ZNF768, SPDEF, MGRN1, PRR36, RHOB, IRX3, TELO2, REPIN1, NUMA1,
SGSH, METTL25B, SREBF1, WFS1, GAA, NECTIN2, TSPAN15, ABCA3, TSC2, RHOT2, TNRC18, TUT1, ZNF316, CAMSAP3, NAA60, RABEP2, RAPGEFL1, EFHD1, IFT140, FAM234A, PTOV1, HID1, UBALD1, PACS2, MIDN,
FAAH, WDR6, DRC4, BRF1, CLCN7, CTBP1, RGL2, MSL1, TBC1D10B, ANAPC2, SIX5, DTX3, TJP3, SHC2, LRCH4, CERS4, RHPN1, INTS1, IRF2BP1, CTDSP1, SIGIRR, CACNA1H, MAFK, ZNF205, AP1G2,
ABHD11, NHERF1, ZBTB7B, NPDC1, PPP1R37, SLC26A1, GLIS2, FOXA1, RHBDF1, NINJ1, KCNC3, FBRS, TP53I11, SLC2A4RG, IRX5, P4HTM, PLEKHA6, DMPK, TMEM175, IDUA, SYNE4, SGSM2, FBXW4, IQCE, MXD4,
CPLX1, EPS8L1, ZNF687, NCOR2, SOX13, ZNF865, CCDC97, DUSP8, SH3GLB2, FAAP100, NHERF2, ENGASE, MAPT, STARD10, DDAH2, PPP1R16A, SLC49A3, ADCY6, KRT19, RING1, FIZ1, BHLHE40, MED25, AC138969.4, ABCA2,
NFATC4, UNK, USP21, DDR1, CNNM3, E4F1, MBD6, SUPT6H, TAF1C, SAMD10, CXXC5, PWWP2B, TMC4, TNK2, TMEM150A, LZTS2, TAF6, D2HGDH, BCL3, ZNF444, TMEM94, REEP6, NPEPL1, TRAPPC14, SSBP4,
CACNB3, LMF1, ZNF646, APBB3, FASTK, LRP3, ARMC5, KDM4B, LTBP3, ADGRL1, GDI1, PYGO2, RAB17, SNAPC4, ZER1, RUSC1, PPIL2, ZBTB42, ARHGEF16, SCAF1, SPATA2L, ZC3H3, SLC22A17, CFAP410, DGKZ,
SPATA20, OBSL1, SSH3, NCKAP5L, MYO15B, MAP3K11, CASKIN2, GPS1, FCSK, PFKL, KCTD13, INPPL1, FBXL19, RHBDD2, RFNG, LRRC56, HMG20B, MED24, SPPL2B, PCED1A, LMTK3, KCNJ11, SPRYD3, TEAD3, HAGHL,
RNF40, DNASE1L2, PGAP6, ESRP2, SCAMP4, GORASP1, ARFGAP1, TTC39A, POLRMT, TBKBP1, EEIG1, MTA1, PRR12, ZSCAN18, PIP5K1C, CASC3, EPN3, CBFA2T3, EML3, C1orf159, LRRN2, TLE2, NOXA1, NME3, EME2,
GAK, KIF12, PHF12, MT-ND4, PLPPR2, RBBP8NL, BCAM, ATG4B, HDAC7, ARHGEF17, KAT8, ZFTRAF1, TRIM3, FBXO46, ARSD, B4GALNT4, NHSL3, DVL3, MAN2C1, CELSR1, DPP7, PROB1, GRK2, CNPPD1, CUL7,
PIDD1, TRPM4, SYNGR2, MYL5, HSF4, TMEM259, HEXD, PRXL2B, CLK2, CBX4, CGN, ULK1, GATA3, PNKP, CYBC1, ATP13A1, LAMA5, GRAMD1A, WDR90, PRSS22, AKAP17A, R3HDM2, EHMT2, TBC1D17, VPS51,
INO80E, FGD3, ACAP3, CREB3L4, ALAD, BTBD2, MED16, PI4KB, PATZ1, ZNF497, AKT1, SNRNP70, INHBB, NECAB3, DGKQ, TNS2, WASH2P, GLYR1, ABHD17A, PLXNB2, SLC12A7, CUEDC1, FKBP8, TP53I13, SLC25A10
